# T-Cell Receptor -> NFATC Signaling

Organism: Homo sapiens
Source: Enrichr library Elsevier Pathway Collection
Set type: genes taking part in a curated pathway
Resource: http://www.transgene.ru/disease-pathways/

Genes (26):
- CD247 (CD247 molecule)
- CD3D (CD3 delta subunit of T-cell receptor complex)
- CD3E (CD3 epsilon subunit of T-cell receptor complex)
- CD3G (CD3 gamma subunit of T-cell receptor complex)
- CD4 (CD4 molecule)
- CTLA4 (cytotoxic T-lymphocyte associated protein 4)
- FCER1G (Fc epsilon receptor Ig)
- FYN (FYN proto-oncogene, Src family tyrosine kinase)
- GRAP2 (GRB2 related adaptor protein 2)
- GRB2 (growth factor receptor bound protein 2)
- ITPR1 (inositol 1,4,5-trisphosphate receptor type 1)
- LAT (linker for activation of T cells)
- LCK (LCK proto-oncogene, Src family tyrosine kinase)
- MAPK14 (mitogen-activated protein kinase 14)
- NFAT5 (nuclear factor of activated T cells 5)
- NFATC1 (nuclear factor of activated T cells 1)
- NFATC2 (nuclear factor of activated T cells 2)
- NFATC3 (nuclear factor of activated T cells 3)
- NFATC4 (nuclear factor of activated T cells 4)
- PDCD1 (programmed cell death 1)
- PLCG1 (phospholipase C gamma 1)
- PTPN6 (protein tyrosine phosphatase non-receptor type 6)
- PTPRC (protein tyrosine phosphatase receptor type C)
- TRA (T cell receptor alpha locus)
- TRB (T cell receptor beta locus)
- ZAP70 (zeta chain of T cell receptor associated protein kinase 70)
